Organism: Sus scrofa
Source: Gene Ontology annotations
Aspect: biological process
Evidence codes: IEA electronic annotation

Genes annotated directly (2):
- ATP1B1 (ATPase Na+/K+ transporting subunit beta 1): involved in, IEA
- HRC (histidine rich calcium binding protein): involved in, IEA

Further genes annotated to more specific terms (48):
AFG3L2, AKAP6, ANK2, APLNR, CACNA2D1, CACNG1, CACNG6, CAPN3, CASQ1, CASQ2, CBARP, CD19, CEMIP, CLIC2, CXCL11, DIAPH1, DRD1, EPO, F2, F2R, F2RL3, FKBP1A, FKBP1B, FYN, GPER1,
GRM6, KCNK16, MCUB, MS4A1, NPSR1, P2RX4, P2RX7, PLA2G1B, PLCG1, PLN, PML, PSEN2, PTK2B, RYR2, SELENON, SNCA, SPG7, SRI, TRDN, TRPC1, TRPC3, UBASH3B, UCP2

GO term: regulation of calcium ion transmembrane transport
Any process that modulates the frequency, rate or extent of calcium ion transmembrane transport.
Identifier: GO:1903169
Synonyms: regulation of calcium ion membrane transport; regulation of transmembrane calcium transport
Parent terms: is a regulation of calcium ion transport; is a regulation of monoatomic cation transmembrane transport
Regulates: regulates calcium ion transmembrane transport
Child terms with annotated genes: regulation of calcium ion transport into cytosol (6); regulation of release of sequestered calcium ion into cytosol (30); regulation of calcium import into the mitochondrion (5); regulation of calcium ion transmembrane transport via high voltage-gated calcium channel (3); negative regulation of calcium ion transmembrane transport (6); positive regulation of calcium ion transmembrane transport (22); regulation of calcium ion import across plasma membrane (3)
